# unidimensional cell growth

Organism: Drosophila melanogaster
Source: Gene Ontology annotations
Aspect: biological process
Evidence codes: IEP expression pattern

The process in which a cell irreversibly increases in size in one [spatial] dimension or along one axis, resulting in the morphogenesis of the cell.

Genes annotated directly (1):
- alphaTub85E (alpha-Tubulin at 85E): involved in, IEP PMID:2295363

Further genes annotated to more specific terms (20):
Rho1, sqh, slpr, Rac1, FER, tkv, arm, RhoGEF2, shg, Dad, Mtl, Dok, scaf, arr, Rab11, pan, Shark, wg, Rac2, vg

Identifier: GO:0009826
Synonyms: cell growth along one axis; cell growth in one dimension; cell morphogenesis by unidimensional growth; polar cell growth; polarized cell growth
Parent terms: is a cell morphogenesis; is a cell growth; is a developmental growth involved in morphogenesis
Child terms with annotated genes: dorsal closure, elongation of leading edge cells (9); cell elongation involved in imaginal disc-derived wing morphogenesis (11)
